Disease: Genomic Instability
Species: Homo sapiens
Database: Rat Genome Database disease ontology annotations
Description: An increased tendency of the GENOME to acquire MUTATIONS when various processes involved in maintaining and replicating the genome are dysfunctional.
Identifier: DOID:9002981
Synonyms: Genome Instabilities; Genome Instability; Genome Stabilities; Genome Stability; Genomic Instabilities; Genomic Stabilities
Parent terms: is a Pathologic Processes
Child terms with annotated genes: Ruijs-Aalfs syndrome (1); Microsatellite Instability (19); Chromosomal Instability (8)
Evidence codes: EXP inferred from experiment

Genes annotated directly (5):
- CCND1 (cyclin D1): EXP from CTD PMID:8548770
- FBXW7 (F-box and WD repeat domain containing 7): EXP from CTD PMID:17588203
- SIRT1 (sirtuin 1): EXP from CTD PMID:23217256
- SPRTN (SprT-like N-terminal domain): EXP from CTD PMID:25261934
- SULT1A1 (sulfotransferase family 1A member 1): EXP from CTD PMID:28326452

Further genes annotated to more specific terms (27):
- ACVR2A (activin A receptor type 2A)
- ARID1A (AT-rich interaction domain 1A)
- AURKA (aurora kinase A)
- BAX (BCL2 associated X, apoptosis regulator)
- BRAF (B-Raf proto-oncogene, serine/threonine kinase)
- CKAP5 (cytoskeleton associated protein 5)
- ERCC1 (ERCC excision repair 1, endonuclease non-catalytic subunit)
- HDAC2 (histone deacetylase 2)
- KIF11 (kinesin family member 11)
- LXN (latexin)
- MIR1273C (microRNA 1273c)
- MIR155 (microRNA 155)
- MIR21 (microRNA 21)
- MSH3 (mutS homolog 3)
- MSH6 (mutS homolog 6)
- MTHFR (methylenetetrahydrofolate reductase)
- PPP2R2A (protein phosphatase 2 regulatory subunit Balpha)
- PPP2R5C (protein phosphatase 2 regulatory subunit B'gamma)
- PPP2R5E (protein phosphatase 2 regulatory subunit B'epsilon)
- RNF43 (ring finger protein 43)
- RPS3 (ribosomal protein S3)
- SETD2 (SET domain containing 2, histone lysine methyltransferase)
- SMC2 (structural maintenance of chromosomes 2)
- TARBP2 (TARBP2 subunit of RISC loading complex)
- TGFBR2 (transforming growth factor beta receptor 2)
- XPO5 (exportin 5)
- XRCC1 (X-ray repair cross complementing 1)
